Organism: Homo sapiens
Source: Enrichr library Virus-Host PPI P-HIPSTer 2020
Set type: human proteins that interact, or are predicted to interact, with a virus or viral protein
Resource: http://phipster.org/

Genes (55):
HSP90AA1, DOT1L, ATM, CTNNB1, ESR1, ELAVL1, CD8A, UBD, SQSTM1, VARS1, FASLG, WASF1, MSN, CSNK2A1, UBC, NCBP1, EVL, CUL3, NPM1, SRPK2, FMNL1, STAT3, VCP, BRCA1, TRIM28,
SUMO1, YWHAZ, YWHAQ, VCAM1, RAD23B, ITGA4, YWHAH, SRC, STAT1, GSK3B, YWHAE, GRB2, EP300, SIRT1, B2M, APP, EGFR, HSPA8, HSPA4, TARS1, YWHAB, SFN, YWHAG, MEX3C, FN1,
CDK2, TRIB3, BAG3, EZR, PSMD4

Set: Monkeypox virus DNA polymerase
